Mis6-Sim4 complex
Candida parapsilosis CDC317, Gene Ontology annotations

A protein complex that forms part of the inner kinetochore, which is involved in the loading of the centromeric histone h3 variant CENP-A onto centromeres and in centromere specific heterochromatin formation. The complex contains about 12 proteins, of which two are known as Mis6 and Sim4 in S. pombe and CENP-I and CENP-H in human.

Identifier: GO:0031511
Synonyms: Mis6-Mal2-Sim4 centromere complex; Sim4 complex
Parent terms: is a protein-containing complex; part of inner kinetochore
Aspect: cellular component
Evidence codes: IEA electronic annotation

Genes annotated directly (2):
- CHL4 (Chl4p): part of, IEA
- CPAR2_807580 (uncharacterized protein): part of, IEA
